Organism: Homo sapiens
Source: MSigDB 2026.2.Hs, GO biological process

Members (295):
GPR78 TSHR TACR2 PRKAR1B LPAR2 GRK5 IAPP OPRM1 POMC MRGPRG GPR6 CALCR GALR2 RACK1 INSL3 DRD2 GPR146 GNAI1 OPN3 GNAI3 ADCY1 ABCA1 DGKQ MRAP2 HTR1A
GNAQ ADGRF5 PTHLH GPR171 OR5AN1 TAC3 GNB1 CHRM5 PTH ITGB3 PRMT5 HTR1D HTR5A GPR157 PRKACA RAP1B CALCRL S1PR5 GNA11 GALR1 TCP11 GPR119 ADGRF4 TBXA2R GPR62
PTGER1 DRD1 CORT GPR12 S1PR3 GPR88 GPR37 RAPGEF2 PRKCA CXCR4 ADCYAP1 GPER1 HRH2 S1PR4 GRM3 MC5R APP GPRC6A ADGRF3 PSAPL1 ADGRL3 GPHA2 OPRK1 PTH1R GPR37L1
TACR1 PRKACB AKAP12 TAC1 NPY ADGRG2 OPN5 OR6A2 GNAI2 PF4 GRIK3 PDE4B OR5V1 GPR176 MC2R PRKACG GRM6 PDE3A FBN1 AKAP5 S1PR2 OR1G1 NOS1 GAL AKAP6
ADRA2B PTGIR TRH MRGPRD ADCYAP1R1 MAPK7 ADCY5 RIMS2 CALCB GPR35 NPY2R OR1E3 GABBR2 RAMP2 UCN2 CASR ADGRG5 ADORA2A WASF2 GNAT1 GRM7 NPY1R GRM4 NRXN1 GNAT2
GCGR ADRA1B GNAL GRM1 CXCL9 CACNA1D HTR6 RGS2 PTGER2 MCHR1 ADCY6 FPR2 PRKAR1A PRKX LHCGR ADM ADORA3 VIPR2 GPR65 OXTR ATP2B4 GCG CHGA ADGRG6 OR1A1
CRTC3 ADORA2B PTGER4 CXCL10 HTR1E DRD3 GPHB5 CHRM1 CNR1 HTR4 RIT2 CCR3 HTR1B GPR68 GSK3A GPR3 ADM2 HTR1F PRKAR2A LPAR1 VIP PRKAR2B ADCY3 TACR3 RAP1A
GPR161 SCTR C3AR1 AGRP MTNR1A GPR26 APLNR MARCO CRHR2 ADCY10 PDE4D FSHR GNA14 APLP1 ADGRG3 ADRA1D GABBR1 ADCY8 MC3R GNG2 CHRM2 AVPR2 NMUR2 MRGPRX3 RXFP1
OXER1 HTR7 ADRA2A GRM5 MGRN1 ADGRD1 GLP1R ADRB1 GPR101 ADRA2C C5AR1 GNAZ ADCY7 RAPGEF3 OR51E2 MRGPRX1 ADRB2 NMUR1 PDE2A GIP LPAR3 RAMP3 MRGPRE CXCR3 RXFP2
CXCL11 S1PR1 ADGRF2P MIR133A1 SMO GPR61 GRM8 P2RY1 HCAR1 FLNA FPR1 ADISSP CNR2 GNAS GPR4 DRD4 GNAT3 ADGRF1 HRH4 ADCY2 OPRL1 HCAR3 DRD5 TAAR9 FFAR3
GIPR RGS1 ADRA1A CALCA ADORA1 MRGPRX4 GNA12 CRHR1 GLP2R PTH2R GPBAR1 ADCY9 ADCY4 FFAR4 PALM OPN4 MIR30E HRH3 GNAO1 GRM2 RAMP1 PTGER3 CHRM4 ADM5 ADRB3
SCT UCN3 P2RY12 MRAP PDE3B MC4R TAAR6 VIPR1 MC1R ASIP GNA13 PSAP MRGPRX2 GHRHR CHRM3 TAAR5 ADGRG4 TAAR1 PTGFR GHRH

Gene set: GOBP_ADENYLATE_CYCLASE_MODULATING_G_PROTEIN_COUPLED_RECEPTOR_SIGNALING_PATHWAY
adenylate cyclase-modulating G protein-coupled receptor signaling pathway
Exact source: GO:0007188
